Organism: Homo sapiens
Source: DisGeNET, curated associations
Class: Mental or Behavioral Dysfunction

Associated genes (117):
- CRH (corticotropin releasing hormone): score 0.50; CTD; 5 papers
- CRHR1 (corticotropin releasing hormone receptor 1): score 0.50; CTD; 1 papers
- DRD2 (dopamine receptor D2): score 0.50; CTD; 10 papers
- EGR1 (early growth response 1): score 0.50; CTD; 3 papers
- MECP2 (methyl-CpG binding protein 2): score 0.50; CTD; 1 papers
- RHOA (ras homolog family member A): score 0.30; CTD; 1 papers
- BCHE (butyrylcholinesterase): score 0.30; CTD; 8 papers
- BDNF (brain derived neurotrophic factor): score 0.30; CTD; 7 papers
- CALM1 (calmodulin 1): score 0.30; CTD; 1 papers
- CALM2 (calmodulin 2): score 0.30; CTD; 1 papers
- CAMK4 (calcium/calmodulin dependent protein kinase IV): score 0.30; CTD; 1 papers
- CAMK2A (calcium/calmodulin dependent protein kinase II alpha): score 0.30; CTD; 1 papers
- CAMK2B (calcium/calmodulin dependent protein kinase II beta): score 0.30; CTD; 1 papers
- RUNX2 (RUNX family transcription factor 2): score 0.30; CTD; 1 papers
- CCKBR (cholecystokinin B receptor): score 0.30; CTD; 1 papers
- SCARB1 (scavenger receptor class B member 1): score 0.30; CTD; 1 papers
- CES1 (carboxylesterase 1): score 0.30; CTD; 2 papers
- CHRM5 (cholinergic receptor muscarinic 5): score 0.30; CTD; 1 papers
- CNR1 (cannabinoid receptor 1): score 0.30; CTD; 3 papers
- COMT (catechol-O-methyltransferase): score 0.30; CTD; 1 papers
- CREB1 (cAMP responsive element binding protein 1): score 0.30; CTD; 3 papers
- CRHBP (corticotropin releasing hormone binding protein): score 0.30; CTD; 1 papers
- CRHR2 (corticotropin releasing hormone receptor 2): score 0.30; CTD; 1 papers
- DNAH8 (dynein axonemal heavy chain 8): score 0.30; CTD; 1 papers
- DRD1 (dopamine receptor D1): score 0.30; CTD; 4 papers
- DRD3 (dopamine receptor D3): score 0.30; CTD; 5 papers
- ESR2 (estrogen receptor 2): score 0.30; CTD; 1 papers
- FDFT1 (farnesyl-diphosphate farnesyltransferase 1): score 0.30; CTD; 1 papers
- FGF2 (fibroblast growth factor 2): score 0.30; CTD; 1 papers
- FOS (Fos proto-oncogene, AP-1 transcription factor subunit): score 0.30; CTD; 3 papers
- FOSB (FosB proto-oncogene, AP-1 transcription factor subunit): score 0.30; CTD; 4 papers
- GABBR1 (gamma-aminobutyric acid type B receptor subunit 1): score 0.30; CTD; 1 papers
- GABRA2 (gamma-aminobutyric acid type A receptor subunit alpha2): score 0.30; CTD; 2 papers
- GABRG2 (gamma-aminobutyric acid type A receptor subunit gamma2): score 0.30; CTD; 1 papers
- GAD1 (glutamate decarboxylase 1): score 0.30; CTD; 1 papers
- GAD2 (glutamate decarboxylase 2): score 0.30; CTD; 1 papers
- GDNF (glial cell derived neurotrophic factor): score 0.30; CTD; 2 papers
- GRIA1 (glutamate ionotropic receptor AMPA type subunit 1): score 0.30; CTD; 5 papers
- GRIA2 (glutamate ionotropic receptor AMPA type subunit 2): score 0.30; CTD; 1 papers
- GRIN1 (glutamate ionotropic receptor NMDA type subunit 1): score 0.30; CTD; 2 papers
- NR3C1 (nuclear receptor subfamily 3 group C member 1): score 0.30; CTD; 2 papers
- GRM5 (glutamate metabotropic receptor 5): score 0.30; CTD; 1 papers
- HCRT (hypocretin neuropeptide precursor): score 0.30; CTD; 1 papers
- HCRTR1 (hypocretin receptor 1): score 0.30; CTD; 3 papers
- HTR1A (5-hydroxytryptamine receptor 1A): score 0.30; CTD; 1 papers
- HTR1B (5-hydroxytryptamine receptor 1B): score 0.30; CTD; 2 papers
- HTR2A (5-hydroxytryptamine receptor 2A): score 0.30; CTD; 3 papers
- ILK (integrin linked kinase): score 0.30; CTD; 2 papers
- JUND (JunD proto-oncogene, AP-1 transcription factor subunit): score 0.30; CTD; 1 papers
- SMAD1 (SMAD family member 1): score 0.30; CTD; 1 papers
- SMAD3 (SMAD family member 3): score 0.30; CTD; 1 papers
- SMAD5 (SMAD family member 5): score 0.30; CTD; 1 papers
- NGF (nerve growth factor): score 0.30; CTD; 1 papers
- NPY (neuropeptide Y): score 0.30; CTD; 1 papers
- NPY2R (neuropeptide Y receptor Y2): score 0.30; CTD; 1 papers
- NTRK2 (neurotrophic receptor tyrosine kinase 2): score 0.30; CTD; 2 papers
- OPRK1 (opioid receptor kappa 1): score 0.30; CTD; 2 papers
- OPRM1 (opioid receptor mu 1): score 0.30; CTD; 3 papers
- PDYN (prodynorphin): score 0.30; CTD; 4 papers
- POMC (proopiomelanocortin): score 0.30; CTD; 4 papers
- MAPK1 (mitogen-activated protein kinase 1): score 0.30; CTD; 2 papers
- MAPK3 (mitogen-activated protein kinase 3): score 0.30; CTD; 1 papers
- PRL (prolactin): score 0.30; CTD; 1 papers
- SLC1A2 (solute carrier family 1 member 2): score 0.30; CTD; 1 papers
- SLC6A3 (solute carrier family 6 member 3): score 0.30; CTD; 4 papers
- SLC6A4 (solute carrier family 6 member 4): score 0.30; CTD; 1 papers
- SMARCA4 (SWI/SNF related BAF chromatin remodeling complex subunit ATPase 4): score 0.30; CTD; 1 papers
- SNCA (synuclein alpha): score 0.30; CTD; 1 papers
- TACR3 (tachykinin receptor 3): score 0.30; CTD; 1 papers
- TYK2 (tyrosine kinase 2): score 0.30; CTD; 1 papers
- CES2 (carboxylesterase 2): score 0.30; CTD; 1 papers
- RPS6KA5 (ribosomal protein S6 kinase A5): score 0.30; CTD; 1 papers
- HOMER2 (homer scaffold protein 2): score 0.30; CTD; 1 papers
- HOMER1 (homer scaffold protein 1): score 0.30; CTD; 2 papers
- CARTPT (CART prepropeptide): score 0.30; CTD; 1 papers
- HDAC4 (histone deacetylase 4): score 0.30; CTD; 1 papers
- HDAC5 (histone deacetylase 5): score 0.30; CTD; 1 papers
- GPHN (gephyrin): score 0.30; CTD; 1 papers
- SIGMAR1 (sigma receptor chaperone 1): score 0.30; CTD; 2 papers
- EHMT2 (euchromatic histone lysine methyltransferase 2): score 0.30; CTD; 1 papers
- ARC (activity regulated cytoskeleton associated protein): score 0.30; CTD; 1 papers
- APOL2 (apolipoprotein L2): score 0.30; CTD; 1 papers
- GPSM1 (G protein signaling modulator 1): score 0.30; CTD; 1 papers
- AGO2 (argonaute RISC catalytic component 2): score 0.30; CTD; 1 papers
- KLHL5 (kelch like family member 5): score 0.30; CTD; 1 papers
- GHRL (ghrelin and obestatin prepropeptide): score 0.30; CTD; 1 papers
- PRMT6 (protein arginine methyltransferase 6): score 0.30; CTD; 1 papers
- TENM3 (teneurin transmembrane protein 3): score 0.30; CTD; 1 papers
- SMURF1 (SMAD specific E3 ubiquitin protein ligase 1): score 0.30; CTD; 1 papers
- LRRC7 (leucine rich repeat containing 7): score 0.30; CTD; 1 papers
- SYT13 (synaptotagmin 13): score 0.30; CTD; 1 papers
- GCC1 (GRIP and coiled-coil domain containing 1): score 0.30; CTD; 1 papers
- ICE2 (interactor of little elongation complex ELL subunit 2): score 0.30; CTD; 1 papers
- MANEA (mannosidase endo-alpha): score 0.30; CTD; 2 papers
- SRCIN1 (SRC kinase signaling inhibitor 1): score 0.30; CTD; 1 papers
- COL21A1 (collagen type XXI alpha 1 chain): score 0.30; CTD; 1 papers
- ATP9B (ATPase phospholipid transporting 9B): score 0.30; CTD; 1 papers
- CCSER1 (coiled-coil serine rich protein 1): score 0.30; CTD; 1 papers
- MIR130A (microRNA 130a): score 0.30; CTD; 1 papers
- MIR136 (microRNA 136): score 0.30; CTD; 1 papers
- MIR137 (microRNA 137): score 0.30; CTD; 1 papers
- MIR138-1 (microRNA 138-1): score 0.30; CTD; 1 papers
- MIR154 (microRNA 154): score 0.30; CTD; 1 papers
- MIR186 (microRNA 186): score 0.30; CTD; 1 papers
- MIR212 (microRNA 212): score 0.30; CTD; 2 papers
- MIR181A1 (microRNA 181a-1): score 0.30; CTD; 1 papers
- MIR148B (microRNA 148b): score 0.30; CTD; 1 papers
- MIR324 (microRNA 324): score 0.30; CTD; 1 papers
- MIR337 (microRNA 337): score 0.30; CTD; 1 papers
- MIR376C (microRNA 376c): score 0.30; CTD; 1 papers
- MIR369 (microRNA 369): score 0.30; CTD; 1 papers
- MIR380 (microRNA 380): score 0.30; CTD; 1 papers
- MIR384 (microRNA 384): score 0.30; CTD; 1 papers
- MIR488 (microRNA 488): score 0.30; CTD; 1 papers
- NPS (neuropeptide S): score 0.30; CTD; 3 papers
- MIR665 (microRNA 665): score 0.30; CTD; 1 papers
- MIR301B (microRNA 301b): score 0.30; CTD; 1 papers

Disease: Cocaine-Related Disorders
UMLS: C0236736
